Set: TSPAN5
Species: Homo sapiens
Database: Enrichr library BioPlex 2017
Set type: proteins that physically interact with the named protein or belong to its complex
Resource: http://bioplex.hms.harvard.edu/

Genes (42):
- AGPAT3 (1-acylglycerol-3-phosphate O-acyltransferase 3)
- ALG11 (ALG11 alpha-1,2-mannosyltransferase)
- ALG8 (ALG8 alpha-1,3-glucosyltransferase)
- ASPNAT (aspartate N-acetyltransferase)
- ATP2B3 (ATPase plasma membrane Ca2+ transporting 3)
- B4GALT1 (beta-1,4-galactosyltransferase 1)
- BSCL2 (BSCL2 lipid droplet biogenesis associated, seipin)
- CD47 (CD47 molecule)
- DAGLB (diacylglycerol lipase beta)
- DNAJC19 (DnaJ heat shock protein family (Hsp40) member C19)
- EFNB1 (ephrin B1)
- GDPD1 (glycerophosphodiester phosphodiesterase domain containing 1)
- GHDC (GH3 domain containing)
- GP1BB (glycoprotein Ib platelet subunit beta)
- IMMP1L (inner mitochondrial membrane peptidase subunit 1)
- KLHL2 (kelch like family member 2)
- LCLAT1 (lysocardiolipin acyltransferase 1)
- MIMS2 (mitochondrial inner membrane structural 2)
- MRM2 (mitochondrial rRNA methyltransferase 2)
- NAT14 (N-acetyltransferase 14 (putative))
- NDC1 (NDC1 transmembrane nucleoporin)
- PIEZO1 (piezo type mechanosensitive ion channel component 1 (Er blood group))
- PRAF2 (PRA1 domain family member 2)
- PRXL2A (peroxiredoxin like 2A)
- RDH11 (retinol dehydrogenase 11)
- RDH12 (retinol dehydrogenase 12)
- RDH14 (retinol dehydrogenase 14)
- RETREG3 (reticulophagy regulator family member 3)
- SC5D (sterol-C5-desaturase)
- SLC38A2 (solute carrier family 38 member 2)
- SLC7A2 (solute carrier family 7 member 2)
- SNX25 (sorting nexin 25)
- SOAT1 (sterol O-acyltransferase 1)
- THAP11 (THAP domain containing 11)
- TMEM186 (transmembrane protein 186)
- TMEM248 (transmembrane protein 248)
- TMEM87A (transmembrane protein 87A)
- TVP23C (trans-golgi network vesicle protein 23 homolog C)
- WDR41 (WD repeat domain 41)
- ZDHHC21 (zDHHC palmitoyltransferase 21)
- ZDHHC6 (zDHHC palmitoyltransferase 6)
- ZDHHC9 (zDHHC palmitoyltransferase 9)
